# retrosplenial cortex

Organism: Mus musculus
Source: Enrichr library Allen Brain Atlas
Set type: genes expressed above or below the brain average in a brain structure
Resource: http://www.brain-map.org/

Up-regulated or higher (301):
Nr4a1, Il20rb, Trhde, Zfp655, Tnfaip2, Hp1bp3, Arhgap4, Polr2c, Pitx3, Tgif2lx1, Wdsub1, Ubxn2b, Cd6, Cdk2, Dll4, Hrh1, Ccn2, Med1, Dsc3, Khdrbs2, Ccl4, Hdac4, Insm2, Nagk, Grm3,
Kbtbd2, Mybpc3, Podnl1, Phc1, Cercam, Samd7, Sfxn3, Tle3, Trak2, Adck5, Sytl2, Rbl1, Tslp, Spag5, Bhlhe40, Arhgap32, Pabpn1l, Myo9b, Ctsg, Clec12a, Dkk3, Dtwd1, Top2b, Cnn1, Lhx2,
Hmgcr, Dhtkd1, Xkr7, Mcm7, Esyt3, Ergic1, Khdrbs3, Mdp1, P2ry6, Pak5, Abcb6, Bhlha9, Rims2, Dtymk, Sart1, Lamc2, Igdcc3, Flt3l, Memo1, Gmip, Prdx2, Ykt6, Msh4, Slamf6, Gtf2h4,
Tex264, Nr3c1, Tut1, Eif2ak4, Pip5k1c, E2f8, Hdhd5, Sh3gl3, Ppp1r17, Adcy8, Rab26, Pcdha12, Capn10, Psd3, Mfsd2b, Cytl1, Glod5, Zc3h14, Fgf1, Chsy3, Irf5, Ammecr1l, Nt5c1b, Rhbg, Ppwd1,
Acot12, Satb1, Cd1d1, Atp1a1, Arx, Prpf38a, ZNF729, Ankrd17, Parp14, Klf5, Cryzl1, Aggf1, Tanc2, Rph3al, Lhx4, Zbtb16, Ncaph2, Erf, Map3k11, Zfp560, Snrnp27, Ccn1, Uncx, Prg2, Eif2b4,
Ankra2, Or2t1, Tmod4, Nras, Stx1a, Kdm1a, Prkcz, Ccdc27, Trim59, Sirpa, Agbl1, Ahrr, Ppid, Pknox2, Nfix, Taf9, Vps26a, Cryl1, Polr3c, Macrod2, Rhcg, Ddx42, Gosr1, Adam17, Hoxc10,
Vps72, Sun1, Or6a2, Cd44, Zbtb33, Bmal1, Sbds, Spib, Slc35a1, Tmbim4, Gpank1, Tnni3k, Sdr42e1, Picalm, Pacs1, Rpgrip1, Adam12, Pdlim1, Eya4, Ern1, Pxdn, Ankle2, Plekhm1, Ccnyl1, Chd2,
Nop53, Or5ar1, Gpd2, Pex12, Ephb6, Arhgef16, Serpinb13, Traip, Pole, Osbpl11, Col18a1, Hoxa5, Gdf7, Ushbp1, Cdc25c, Slc25a45, 6430548M08Rik, Ppp4r3b, Dnajb8, Tmem236, Cntn3, Arhgap25, Prss16, Fancl, Ccn3,
Epha5, Cdrt4, Casp4, Nsmce4a, Or6f1, Actg2, Col5a1, Thbs4, Lrrc25, Per1, Pik3r1, Fbxl3, Sirt1, Chmp2b, Tle4, Psmc3, Terf2ip, Snai1, Cdh20, Vps37b, Slc60a1, Zfp641, Cd34, Timm8b, Myocd,
Bnip3l, Rxfp1, Ferd3l, Rp9, Hsd17b6, Klc3, C10ORF35, Tdrd6, Rdh10, Efhd2, Ulk3, CYP4F22, Satb2, Gxylt2, Adamts9, Pitx2, Noazfp, Ccdc86, Helb, Rgs18, Blnk, Wnt9a, Skap2, Slc4a10, Lrrc8b,
Efcab7, Naa20, Trpc4ap, Smndc1, Rab20, Crnkl1, Arhgap26, Thra, Baiap2l2, Tent2, Chek1, Nmd3, Rell1, Sh3bp5l, Gsc2, Dusp23, Pou5f2, Hic1, Ift54, Osbpl10, Arfip2, Chmp1a, B3galt2, Trafd1, Ier5,
Wdr4, Olfm1, Crx, Fbln2, Pcna, Arnt, Cldn9, Ddx19a, Glb1l2, Cst6, Mphosph6, Pcdha5, Net1, Chl1, Fndc3a, Gng12, Lrrc19, Agpat2, Snai2, Dok5, Fcer2a, Pou2f2, Slc30a7, Bmp3, LOC102723545,
Casz1

Down-regulated or lower (300):
Abhd4, Abt1, Acads, Acadsb, Acoxl, Actr5, Adam28, Akap8, Angel2, Armcx6, Arpc2, Atp11c, Axin1, B4galnt2, Bank1, Batf3, Bbox1, Bcl2l12, Bcl6b, Bcs1l, Bmx, C10ORF11, C11ORF70, C15ORF26, C16ORF52,
C16ORF54, C16ORF72, C1ORF100, C20ORF141, C20ORF196, C20ORF96, C8ORF58, Cachd1, Calr3, Cat, Ccdc127, Ccdc89, Cd300lg, Cd5l, Cdc50b, Cdca4, Cdh17, Cdr2, Cep120, Cep164, Chaf1a, Chek2, Chst3, Chst7, Clrn3,
Col9a2, Comtd1, Copb2, Coq7, Cpsf2, Creb3l1, Crebzf, Cst8, Ctnnal1, Ctns, Cyp1b1, CYP2C18, Cyp2e1, Dclre1b, Dcun1d4, Ddx52, Ddx60, Decr1, Derl3, Dhrs13, Dnajb4, Dpm3, Dscc1, Dtd1, Dtwd2,
Eaf2, Eif2b3, Eml3, Enpp4, Entpd2, Eri1, Fabp3, Fabp5, Fah, Fbp1, Fbxo5, Fcamr, Fermt3, Fig4, Fitm1, Fmnl3, Fpgs, Fzd8, Gch1, Gdpd4, Gkap1, Glb1l, Glo1, Glyat, Gp1ba,
Gpr160, Gpr22, Gstcd, Hck, Hexim2, Ift122, Igbp1, Iscu, Itgb1, Itpkb, Izumo1r, Jag1, Jkamp, Kctd10, Kctd9, Klkb1, Kntc1, Kti12, Lancl3, Lars2, Ldlr, Limk1, Liph, LOC101929327, LOC101929469,
Lpcat1, Lrrc27, Lrrc49, Lrrc8c, Lrsam1, Mab21l2, Mael, Mapkbp1, Mcm8, Megf11, Meox2, Mepce, Metap1, Mettl21a, Mia2, Mip, Mmel1, Mmp15, Mmp7, Mpnd, Mrgpre, Mrpl19, Ms4a7, Msh5, Mycbpap,
Myl9, Mylk4, Nanos1, Nanos3, Napepld, NAT6, Nbas, Nfatc1, Nfatc2, Nhsl1, Nit2, Nos2, Notch4, Noto, Nsun4, Nsun7, Oc90, Olig3, Or11h6, OR13C8, Or2ag1, Or52h1, Ostc, Pak2, Pals1,
Panx3, Pappa2, Paqr5, Parva, Patl2, Pax2, Pcsk4, Pcsk6, Pdcd2l, Pde3a, Pde6h, Pdgfrl, Pdk4, Pik3r4, Pikfyve, Pkd2l2, Pkp4, Pla2g4c, Pld5, Plekhm3, Plpp4, Pmel, Pnpla5, Poc1b, Polr2b,
Polr3e, Ppih, Ppp4c, Ppy, Prdm14, Prpsap2, Prss41, Psmg2, Ptbp2, Pwp1, Pym1, Rad50, Rasa4, Rasip1, Rbbp6, Rbm11, Rcbtb2, Reg3g, Ric8b, Rlbp1, Rnf7, Rpp21, Rpp30, Sack1e, Samhd1,
Scn10a, Scpep1, SERPINB1, Sfrp2, Sft2d2, She, Sigirr, Slc25a25, Slc35a3, Slc38a1, Slc5a8, Smad2, Snrnp48, Sox15, Spats2, Spo11, Spr, Srd5a3, St18, Stx18, Sufu, SULT1C3, Supv3l1, Tapbp, Tbc1d10c,
Tbrg4, Tcea3, Tfpi, Tgds, Timcc, Timm23, Tll2, Tmc4, Tmem106c, Tmem186, Tmem231, Tmem53, Tmem67, Tmem79, Tmem87b, Tmf1, Tnfsf13b, Top3a, Trex1, Trip11, Trnt1, Trp53i13, Trpm3, Ttll12, Txnip,
Ube2q2, Ube2t, Ube2v2, Ublcp1, Ubxn2a, Upk3b, Usp39, Vars1, Vasp, Veph1, Vps50, Vsig8, Wdr46, Wdr55, Zbtb25, Zbtb5, Zfand2a, Zfand2b, Zfhx3, Zfp202, Zfp30, Zfp462, Zfp82, ZNF454, ZNF726
